Inh L3-5 VIP TAC3, allen brain
Homo sapiens, Human Reference Atlas ASCT+B tables

Located in: Primary motor cortex
Organ: allen brain
References: Bakken, Trygve E et al. 2021. “Comparative Cellular Analysis of Motor Cortex in Human, Marmoset and Mouse.” Nature 598 (7879): 111–19. https://doi.org/10.1038/s41586-021-03465-8.; https://doi.org/10.1038/s41586-021-03465-8

Gene markers (3):
- COL19A1 (collagen type XIX alpha 1 chain)
- SOX2-OT (SOX2 overlapping transcript)
- TSHZ2 (teashirt zinc finger homeobox 2)
